GO term: metanephric proximal convoluted tubule segment 2 development
Species: Homo sapiens
Database: Gene Ontology annotations
Description: The process whose specific outcome is the progression of the S2 portion of the metanephric proximal convoluted tubule over time, from its formation to the mature structure. The S2 portion of the metanephric proximal tubule is involved in reabsorption of water and sodium chloride.
Identifier: GO:0072232
Synonyms: metanephric S2 development
Parent terms: is a proximal convoluted tubule segment 2 development; part of metanephric proximal convoluted tubule development
Aspect: biological process
Evidence codes: IEA electronic annotation

Genes annotated directly (1):
- AQP1 (aquaporin 1 (Colton blood group)): involved in, IEA
